POGLUT1 (Homo sapiens): relations recorded in MSigDB transcription factor motif sets

POGLUT1 has its expression controlled by CDC5L; LEF1; MYC; MYCN; SP3; YY1.